GO term: vascular endothelial growth factor receptor-1 signaling pathway
Species: Rattus norvegicus
Database: Gene Ontology annotations
Description: The series of molecular signals initiated by a ligand binding to a vascular endothelial growth factor receptor-1 (VEGFR-1) on the surface of a target cell, and ending with the regulation of a downstream cellular process, e.g. transcription.
Identifier: GO:0036323
Synonyms: FLT1 signaling pathway; VEGFR-1 signaling pathway; VEGFR1 signaling pathway
Parent terms: is a vascular endothelial growth factor receptor signaling pathway
Aspect: biological process
Evidence codes: ISO sequence orthology

Genes annotated directly (1):
- Flt1 (Fms related receptor tyrosine kinase 1): involved in, ISO
